# HP_ELEVATED_CIRCULATING_THYROGLOBULIN_CONCENTRATION

Organism: Homo sapiens
Source: MSigDB 2026.2.Hs, Human Phenotype Ontology

Elevated circulating thyroglobulin concentration. The concentration of thyroglobulin in the blood circulation is above the upper limit of normal. []

Members (9):
- SLC26A4 (solute carrier family 26 member 4)
- PAX8 (paired box 8)
- SLC35A2 (solute carrier family 35 member A2)
- KCNJ10 (potassium inwardly rectifying channel subfamily J member 10)
- THRB (thyroid hormone receptor beta)
- TSHR (thyroid stimulating hormone receptor)
- FOXI1 (forkhead box I1)
- DUOX2 (dual oxidase 2)
- GLIS3 (GLIS family zinc finger 3)

Exact source: HP:0025484
